Lipoprotein (a) measurement
Homo sapiens, DisGeNET, all sources

UMLS: C1096202
Class: Laboratory Procedure

Score 0.1 to 0.3 (23):
- ACAT2 (acetyl-CoA acetyltransferase 2)
- APOE (apolipoprotein E)
- IGF2R (insulin like growth factor 2 receptor)
- LPA (lipoprotein(a))
- PRKN (parkin RBR E3 ubiquitin protein ligase)
- PLG (plasminogen)
- SLC22A1 (solute carrier family 22 member 1)
- SLC22A3 (solute carrier family 22 member 3)
- SLC22A2 (solute carrier family 22 member 2)
- DLEU2 (deleted in lymphocytic leukemia 2)
- DLEU1 (deleted in lymphocytic leukemia 1)
- SNX9 (sorting nexin 9)
- AGPAT4 (1-acylglycerol-3-phosphate O-acyltransferase 4)
- DSCAML1 (DS cell adhesion molecule like 1)
- LPAL2 (lipoprotein(a) like 2 (pseudogene))
- FNDC1 (fibronectin type III domain containing 1)
- EBPL (EBP like)
- SERAC1 (serine active site containing 1)
- SYTL3 (synaptotagmin like 3)
- TAGAP (T cell activation RhoGTPase activating protein)
- DLEU7 (deleted in lymphocytic leukemia 7)
- PACRG-AS1 (PACRG antisense RNA 1)
- LINC02901 (long independently transcribed non-coding RNA 2901)
